Organism: Homo sapiens
Source: Harmonizome dataset HMDB Metabolites of Enzymes
Set type: metabolite
Association: protein-metabolite associations by manual literature curation
Measurement: association by literature curation

Genes (34):
APOA4, MTTP, LIPA, MOGAT2, LIPC, CES1, CEL, CPT2, MOGAT1, APOB, PNLIPRP1, CPT1A, CETP, DGAT2, APOE, LIPE, CPT1B, APOA1, PLB1, SLC27A1, DGAT1, PNLIPRP2, LIPF, PNPLA3, APOA5,
LPL, LIPG, P4HB, PNPLA4, CD36, APOC3, PNLIP, MGLL, MOGAT3

Gene list: TG(18:1(11Z)/24:1(15Z)/18:1(11Z))
Link: http://www.hmdb.ca/metabolites/HMDB49366
